# PMC6555274 F4

Organism: Homo sapiens
Source: Enrichr library PFOCR Pathways 2023
Set type: genes read from a pathway figure of a published paper
Resource: https://pfocr.wikipathways.org/

Genes (11):
BAMBI, FOXN3, FST, IFNG, LTBP1, NODAL, PITX2, SMAD2, SMAD3, SMAD4, SP1

Study: PMC6555274
